Set: Malignant Tumor Of Peritoneum
Species: Homo sapiens
Database: Harmonizome dataset DisGeNET Gene-Disease Associations
Link: https://www.disgenet.org/browser/0/1/0/C0153467
Set type: disease
Association: gene-disease associations curated from genetic association studies
Measurement: genetic association by data aggregation from genome-wide association and other genetic association studies

Genes (22):
BRCA1 MUC16 CRYZ KRAS CEACAM7 TNF TWIST1 AKT1 CEACAM5 CEACAM3 TEK HGF IL33 BRCA2 MAP2K7 NQO1 PGC PSG2 ANGPT1 IL10 VEGFA FBXW7
